# AMPylase activity

Organism: Candida albicans SC5314
Source: Gene Ontology annotations
Aspect: molecular function
Evidence codes: IBA biological aspect of ancestor

Catalysis of the reaction: ATP + protein = diphosphate + adenylyl-protein; mediates the addition of an adenylyl (adenosine 5'-monophosphate; AMP group) to L-serine, L-threonine, and L-tyrosine residues in target proteins.

Genes annotated directly (1):
- CAALFM_C110730WA (uncharacterized protein): enables, IBA

Identifier: GO:0070733
Synonyms: adenosine monophosphate-protein transferase activity
Parent terms: is a adenylyltransferase activity
